GO term: collagen type V trimer
Species: Homo sapiens
Database: Gene Ontology annotations
Description: A collagen heterotrimer containing type V alpha chains; [alpha1(V)]2alpha2(V) and alpha1(V)alpha2(V)alpha3(V) trimers have been observed; type V collagen triple helices associate to form fibrils.
Identifier: GO:0005588
Parent terms: is a fibrillar collagen trimer
Aspect: cellular component
Evidence codes: IBA biological aspect of ancestor; IEA electronic annotation; IMP mutant phenotype; IPI physical interaction; NAS non-traceable author statement; TAS traceable author statement

Genes annotated directly (3):
- COL5A2 (collagen type V alpha 2 chain): part of, NAS PMID:37158802; IMP PMID:9425231; IMP PMID:9783710; IBA
- COL5A1 (collagen type V alpha 1 chain): part of, IPI PMID:29853175; NAS PMID:37158802; TAS PMID:9042913; IMP PMID:9683580; 1 more
- COL5A3 (collagen type V alpha 3 chain): part of, NAS PMID:10722718; NAS PMID:1571108; NAS PMID:37158802; IEA
